Phenotype: occipital lateral line neuromast
Species: Danio rerio
Database: ZFIN single-gene phenotypes, by affected structure or process
Description: Neuromast that is part of the occipital lateral line. (Also see Anatomical Atlas entry for lateral line by T. Whitfield.)
Identifier: ZFA:0001025
Synonyms: neuromast occipital; neuromasts occipital
Parent terms: is a neuromast; part of occipital lateral line
Aspect: zebrafish anatomy

Genes whose perturbation gives this phenotype (2):
- greb1l (GREB1 like retinoic acid receptor coactivator): (innervation process quality) greb1l<sa16374/sa16374> ZDB-PUB-180630-5
- wnt11 (wingless-type MMTV integration site family, member 11): (positional polarity) wnt11<fh224/fh224> ZDB-PUB-190907-3; (neuromast hair cell whorled) wnt11<fh224/fh224> ZDB-PUB-190907-3
